Organism: Homo sapiens
Source: Harmonizome dataset Pathway Commons Protein-Protein Interactions
Set type: interacting protein
Association: protein-protein associations from low-throughput or high-throughput protein-protein interaction data
Measurement: association by data aggregation

Genes (73):
EPHA6, EPHA1, XRCC6, PPBP, EPHA10, CTNNB1, CYTH1, ADAP1, ITK, INPPL1, CBL, SUMO2, PDPK1, AKT1, FGR, AKT3, NCKAP1, WASF1, LCK, VAV3, EPHA7, SOS1, KAT5, VAV2, EPHA5,
BLK, RHOC, GSN, WASF2, BTK, DOK1, HRAS, PTK2, ARHGAP35, YES1, EPS8, RHOB, SRC, AKT2, TGFBR1, PIK3CA, GAB1, LYN, EPHA3, RAC1, MTOR, RHOA, EPHA2, CYTH3, BCAR1,
CTNND1, ADAM10, EEF1G, FYN, ARF6, ARAP3, ARHGEF4, NGEF, CYFIP2, CYTH2, JUP, HCK, BRK1, SGK1, EPHA8, EPHA4, APC, CDH1, ABI2, CDC42, CTNNA1, EPHB1, ABI1

Set: EFNA1
ephrin-A1. This gene encodes a member of the ephrin (EPH) family. The ephrins and EPH-related receptors comprise the largest subfamily of receptor protein-tyrosine kinases and have been implicated in mediating developmental events, especially in the nervous system and in erythropoiesis. Based on their structures and sequence relationships, ephrins are divided into the ephrin-A (EFNA) class, which are anchored to the membrane by a glycosylphosphatidylinositol linkage, and the ephrin-B (EFNB) class, which are transmembrane proteins. This gene encodes an EFNA class ephrin which binds to the EPHA2, EPHA4, EPHA5, EPHA6, and EPHA7 receptors. Two transcript variants that encode different isoforms were identified through sequence analysis. [provided by RefSeq, Jul 2008] (NCBI Entrez Gene Database, 1942)
Link: http://www.ncbi.nlm.nih.gov/gene/1942
